AINR(WBbt:0003965)
Caenorhabditis elegans, WormEnrichr library Anatomic Associations WormBase 2018

Set type: genes associated with an anatomical structure

Genes (22):
cam-1, ceh-10, che-7, cho-1, flp-19, grk-2, inx-17, inx-8, mbr-1, ncam-1, nhr-67, rig-1, sox-2, syg-1, ttx-3, unc-103, unc-17, unc-42, unc-47, unc-7, unc-9, wrk-1
